Gene list: ion gated channel activity
Species: Homo sapiens
Database: Harmonizome dataset GO Molecular Function Annotations 2015
Description: Catalysis of the transmembrane transfer of a solute by a channel that opens in response to a specific ion stimulus. (Gene Ontology, GO_0022839)
Link: http://amigo.geneontology.org/amigo/term/GO:0022839
Set type: molecular function

Genes (42):
ANO1, ANO10, ANO2, ANO3, ANO4, ANO5, ANO6, ANO7, ANO8, ANO9, ASIC2, CALHM1, CATSPER1, CATSPER2, CATSPER3, CATSPER4, CCT8L2, CLCA1, CLCA2, CLCA4, HPN, KCNK18, KCNMA1, KCNMB1, KCNMB2,
KCNMB3, KCNMB4, KCNN1, KCNN2, KCNN3, KCNN4, KCNT1, KCNT2, KCNU1, MTMR6, NMUR2, PKD2L1, TMEM63C, TRPM3, TRPM4, TRPM5, TTYH3
